Organism: Homo sapiens
Source: DSigDB
Evidence: approved drug, PubChem bioassay activity

Targets (14):
- ABCB1 (ATP binding cassette subfamily B member 1)
- BARD1 (BRCA1 associated RING domain 1)
- BRCA1 (BRCA1 DNA repair associated)
- CFTR (CF transmembrane conductance regulator): AC50_uM 142.487 uM
- FASN (fatty acid synthase)
- GMNN (geminin DNA replication inhibitor): Potency 5.8048 uM; Potency 18.3564 uM
- GOPC (golgi associated PDZ and coiled-coil motif containing): AC50_uM 142.487 uM
- KPNB1 (karyopherin subunit beta 1): Potency 5.8048 uM
- MDM2 (MDM2 proto-oncogene)
- MDM4 (MDM4 regulator of p53)
- RAN (RAN, member RAS oncogene family): Potency 5.8048 uM
- SLC18A2 (solute carrier family 18 member A2)
- SNUPN (snurportin 1): Potency 5.8048 uM
- TDP1 (tyrosyl-DNA phosphodiesterase 1): Potency 12.9953 uM

Compound: Rescinnamin
